Organism: Homo sapiens
Source: miEAA, NPInter mature

microRNAs (5):
- hsa-miR-613
- hsa-miR-181b-3p
- hsa-miR-4262
- hsa-miR-217-5p
- hsa-miR-582-3p

microRNA set: NONHSAG050914
